Gene-disease associations from all sources, text mining included, DisGeNET
Organism: Homo sapiens

Adnexal Diseases: CXCL8, IL10, TGFB2
Adnexal mass: MUC16, CRP, ACR, ADAR, RMI1
Adolescent - emotional problem: COMT
Adolescent Gynecomastia: PRL, ESR1, ESR2, SRGN
Adolescent Overweight: APOA1, CETP, FTO, APOA5
Adolescent antisocial behaviour: MAOA, OXTR, SLC6A4
Adrenal Gland Hyperplasia II: HSD3B2, POMC
Adrenal Hypoplasia, Cytomegalic Type: CDKN1C
Adrenal Insufficiency, Congenital: CYP11A1, NNT, POMC
Adrenal Insufficiency, Congenital, With 46,Xy Sex Reversal: CYP11A1
Adrenal Rest Tumor: AGTR1, MC2R
Adrenal calcification: CYP11A1, LIPA, SGPL1
Adrenal gland dysgenesis: HYLS1
Adrenal hyperplasia 2: HSD3B2
Adrenal medullary hypoplasia: TBC1D7
Adrenal neuroblastoma: IGFBP7, SFPQ, TFE3, APH1A
Adrenal nodule: APC, CYP11B2
Adrenalitis: DIAPH2, FMR1, POF1B
Adrenocortical Carcinoma, Pediatric: TP53
Adrenocortical hypoplasia: GK, POMC
Adrenocorticotropic hormone excess: CYP11A1, CYP11B1, CYP17A1, HSD3B2, POR
Adrenocorticotropin receptor defect: AAAS
Adrenogenital disorder: CYP11B2, STAR
Adult Acquired Toxoplasmosis: DYNC1H1, DCTN3, CHP1, PHB2
Adult Acute Basophilic Leukemia: GATA1, CSF3, MYB, IL18R1, EBI3
Adult Acute Eosinophilic Leukemia: ETV6, ACSL6, ACSL5
Adult Acute Leukemia in Remission: SCT
Adult Acute Myeloid Leukemia in Remission: CSF3
Adult Acute Myeloid Leukemia without Maturation: CEBPA, FLT3, NPM1
Adult Acute Promyelocytic Leukemia with PML-RARA: CD34, FLT3, PML, LEF1
Adult Antisocial Behavior: MAOA
Adult Brain Glioblastoma: ACP1, EGFR, MCL1, CLEC5A
Adult Central Nervous System Neoplasm: DLG3, EGF, SMARCB1
Adult Extraskeletal Osteosarcoma: MDM2, CDK4, EED, SMUG1
Adult Glycogen Storage Disease Type II: GAA, TNNT2
Adult Grade II Meningioma: JAK1, STAT3, VEGFA
Adult Grade III Meningioma: PTGS2, RACGAP1, NDRG2
Adult Intracranial Germ Cell Tumor: TP53, IGHV1-12
Adult Kidney Wilms Tumor: BMP7, PAX2, VHL, LIN28A
Adult Lymphocyte-Rich Classical Hodgkin Lymphoma: FUT4
